Set: portion of organism substance
Species: Danio rerio
Database: FishEnrichr library Anatomy GeneRIF Predicted zscore
Set type: genes predicted for the term from their co-expression with genes already linked to it

Genes (41):
- akap12b (A-kinase anchoring protein 12b)
- amotl2a (angiomotin like 2a)
- apela (apelin receptor early endogenous ligand)
- atp2b1a (ATPase plasma membrane Ca2+ transporting 1a)
- cav1 (caveolin 1)
- ccnd1 (cyclin D1)
- cd2ap (CD2 associated protein)
- cdh1 (cadherin 1, type 1, E-cadherin (epithelial))
- cfl1l (cofilin 1 (non-muscle), like)
- ctcf (CCCTC-binding factor (zinc finger protein))
- cyp26a1 (cytochrome P450 family 26 subfamily A member 1)
- ddx39ab (DExD-box helicase 39Ab)
- dvl2 (dishevelled segment polarity protein 2)
- fbl (fibrillarin rRNA 2'-O-methyltransferase)
- fgf10a (fibroblast growth factor 10a)
- fgf10b (fibroblast growth factor 10b)
- fgfr1a (fibroblast growth factor receptor 1a)
- fzd7b (frizzled class receptor 7b)
- gfi1aa (growth factor independent 1A transcription repressor a)
- gpc4 (glypican 4)
- ism1 (isthmin 1)
- jupa (junction plakoglobin a)
- kremen1 (kringle containing transmembrane protein 1)
- myo6b (myosin VIb)
- net1 (neuroepithelial cell transforming 1)
- pou5f3 (POU domain, class 5, transcription factor 3)
- rac1a (Rac family small GTPase 1a)
- sall4 (spalt-like transcription factor 4)
- sfrp1a (secreted frizzled-related protein 1a)
- smo (smoothened, frizzled class receptor)
- snai1a (snail family zinc finger 1a)
- snw1 (SNW domain containing 1)
- tbx16 (T-box transcription factor 16)
- tdgf1 (teratocarcinoma-derived growth factor 1)
- tmc1 (transmembrane channel-like 1)
- tmc2a (transmembrane channel-like 2a)
- tp63 (tumor protein p63)
- vgll4l (vestigial like 4 like)
- vox (ventral homeobox)
- wls (Wnt ligand secretion mediator)
- yap1 (Yes1 associated transcriptional regulator)
